Hyperactive patellar reflex
Homo sapiens, DisGeNET, all sources

UMLS: C0240116
Class: Finding

Score 0.1 to 0.3 (14):
- NONO (non-POU domain containing octamer binding)
- PGM3 (phosphoglucomutase 3)
- ALDH18A1 (aldehyde dehydrogenase 18 family member A1)
- SDHA (succinate dehydrogenase complex flavoprotein subunit A)
- SDHB (succinate dehydrogenase complex iron sulfur subunit B)
- SDHD (succinate dehydrogenase complex subunit D)
- KMT2B (lysine methyltransferase 2B)
- ARL6IP1 (ARL6 interacting reticulophagy regulator 1)
- ATP13A2 (ATPase cation transporting 13A2)
- IRF2BPL (interferon regulatory factor 2 binding protein like)
- C19orf12 (chromosome 19 open reading frame 12)
- AFG2A (AAA ATPase AFG2A)
- IBA57 (iron-sulfur cluster assembly factor IBA57)
- SDHAF1 (succinate dehydrogenase complex assembly factor 1)
